GO term: negative regulation of MHC class II biosynthetic process
Species: Rattus norvegicus
Database: Gene Ontology annotations
Description: Any process that stops, prevents, or reduces the frequency, rate or extent of the chemical reactions and pathways resulting in the formation of MHC class II.
Identifier: GO:0045347
Synonyms: down regulation of MHC class II biosynthetic process; down-regulation of MHC class II biosynthetic process; downregulation of MHC class II biosynthetic process; negative regulation of major histocompatibility complex class II biosynthesis; negative regulation of major histocompatibility complex class II biosynthetic process; negative regulation of MHC class II anabolism
Parent terms: is a negative regulation of macromolecule biosynthetic process; is a regulation of MHC class II biosynthetic process
Regulates: negatively regulates MHC class II biosynthetic process
Aspect: biological process
Evidence codes: IEA electronic annotation; ISO sequence orthology

Genes annotated directly (6):
- Nfx1 (nuclear transcription factor, X-box binding 1): acts upstream of or within, ISO
- Il10 (interleukin 10): involved in, IEA; ISO
- Spi1 (Spi-1 proto-oncogene): involved in, IEA; ISO
- Marchf8 (membrane associated ring-CH-type finger 8): involved in, ISO
- Pf4 (platelet factor 4): involved in, ISO
- Taf7 (TATA-box binding protein associated factor 7): involved in, IEA; ISO
